Relations of Homo sapiens PCGF3 in MSigDB transcription factor motif sets, through Pathway Commons

PCGF3 has its expression controlled by SP1.